Phenotype: normal replication fork arrest at MPS1 barrier
Species: Schizosaccharomyces pombe
Database: PomBase single-locus phenotype annotations
Description: A cellular process phenotype observed in the vegetative growth phase of the life cycle in which replication fork arrest at the MPS1 barrier located in the mating-type region is normal (i.e. indistinguishable from wild-type).
Identifier: FYPO:0008230
Parent terms: is a normal replication fork arrest

Genes whose perturbation gives this phenotype (1):
- swi1 (replication fork protection complex subunit Swi1): swi1-E662K (amino_acid_mutation, Not assayed or wild type, gel electrophoresis) PMID:11030618
